Organism: Homo sapiens
Source: miEAA, MNDR precursor

microRNAs (523):
hsa-let-7a-1, hsa-let-7a-2, hsa-let-7a-3, hsa-let-7e, hsa-let-7f-1, hsa-let-7f-2, hsa-let-7g, hsa-let-7i, hsa-mir-1-1, hsa-mir-100, hsa-mir-101-1, hsa-mir-101-2, hsa-mir-103a-1, hsa-mir-103a-2, hsa-mir-103b-1, hsa-mir-103b-2, hsa-mir-105-1, hsa-mir-105-2, hsa-mir-106a, hsa-mir-106b, hsa-mir-107, hsa-mir-10a, hsa-mir-10b, hsa-mir-1179, hsa-mir-1181,
hsa-mir-1183, hsa-mir-1184-1, hsa-mir-1202, hsa-mir-1207, hsa-mir-122, hsa-mir-1224, hsa-mir-1227, hsa-mir-1228, hsa-mir-1229, hsa-mir-1231, hsa-mir-1233-1, hsa-mir-1233-2, hsa-mir-1234, hsa-mir-124-1, hsa-mir-124-2, hsa-mir-124-3, hsa-mir-1245a, hsa-mir-1245b, hsa-mir-1246, hsa-mir-1249, hsa-mir-1256, hsa-mir-1258, hsa-mir-125a, hsa-mir-125b-1, hsa-mir-125b-2,
hsa-mir-126, hsa-mir-1260a, hsa-mir-1266, hsa-mir-127, hsa-mir-1271, hsa-mir-1273c, hsa-mir-1275, hsa-mir-128-1, hsa-mir-128-2, hsa-mir-1285-1, hsa-mir-1285-2, hsa-mir-1286, hsa-mir-129-1, hsa-mir-129-2, hsa-mir-1290, hsa-mir-1293, hsa-mir-1296, hsa-mir-1297, hsa-mir-1299, hsa-mir-1301, hsa-mir-1302-1, hsa-mir-1302-2, hsa-mir-1302-3, hsa-mir-1302-4, hsa-mir-1302-5,
hsa-mir-1302-6, hsa-mir-1302-7, hsa-mir-1302-8, hsa-mir-1303, hsa-mir-1305, hsa-mir-130a, hsa-mir-130b, hsa-mir-132, hsa-mir-1322, hsa-mir-1323, hsa-mir-134, hsa-mir-135a-1, hsa-mir-135a-2, hsa-mir-135b, hsa-mir-136, hsa-mir-137, hsa-mir-138-1, hsa-mir-138-2, hsa-mir-139, hsa-mir-140, hsa-mir-141, hsa-mir-142, hsa-mir-143, hsa-mir-144, hsa-mir-145,
hsa-mir-1469, hsa-mir-146a, hsa-mir-146b, hsa-mir-1471, hsa-mir-147a, hsa-mir-147b, hsa-mir-148a, hsa-mir-148b, hsa-mir-149, hsa-mir-150, hsa-mir-151a, hsa-mir-151b, hsa-mir-152, hsa-mir-153-1, hsa-mir-153-2, hsa-mir-154, hsa-mir-155, hsa-mir-15a, hsa-mir-15b, hsa-mir-16-1, hsa-mir-16-2, hsa-mir-17, hsa-mir-181a-1, hsa-mir-181a-2, hsa-mir-181b-1,
hsa-mir-181b-2, hsa-mir-181c, hsa-mir-181d, hsa-mir-182, hsa-mir-1827, hsa-mir-183, hsa-mir-184, hsa-mir-185, hsa-mir-186, hsa-mir-187, hsa-mir-188, hsa-mir-18a, hsa-mir-18b, hsa-mir-1909, hsa-mir-190a, hsa-mir-190b, hsa-mir-191, hsa-mir-1915, hsa-mir-192, hsa-mir-193a, hsa-mir-193b, hsa-mir-194-1, hsa-mir-194-2, hsa-mir-196a-1, hsa-mir-196a-2,
hsa-mir-196b, hsa-mir-197, hsa-mir-1972-1, hsa-mir-198, hsa-mir-199a-1, hsa-mir-199a-2, hsa-mir-199b, hsa-mir-19a, hsa-mir-19b-1, hsa-mir-19b-2, hsa-mir-200a, hsa-mir-200b, hsa-mir-200c, hsa-mir-202, hsa-mir-203a, hsa-mir-204, hsa-mir-205, hsa-mir-206, hsa-mir-208a, hsa-mir-208b, hsa-mir-20a, hsa-mir-20b, hsa-mir-21, hsa-mir-210, hsa-mir-211,
hsa-mir-2110, hsa-mir-212, hsa-mir-214, hsa-mir-215, hsa-mir-216a, hsa-mir-216b, hsa-mir-217, hsa-mir-218-1, hsa-mir-218-2, hsa-mir-22, hsa-mir-221, hsa-mir-222, hsa-mir-223, hsa-mir-224, hsa-mir-2355, hsa-mir-23a, hsa-mir-23b, hsa-mir-24-1, hsa-mir-24-2, hsa-mir-25, hsa-mir-26b, hsa-mir-27a, hsa-mir-27b, hsa-mir-28, hsa-mir-2861,
hsa-mir-296, hsa-mir-297, hsa-mir-298, hsa-mir-299, hsa-mir-29a, hsa-mir-29b-1, hsa-mir-29b-2, hsa-mir-29c, hsa-mir-300, hsa-mir-301a, hsa-mir-301b, hsa-mir-302a, hsa-mir-302b, hsa-mir-302c, hsa-mir-302d, hsa-mir-302e, hsa-mir-302f, hsa-mir-30a, hsa-mir-30c-1, hsa-mir-30c-2, hsa-mir-30d, hsa-mir-30e, hsa-mir-31, hsa-mir-3130-1, hsa-mir-3130-2,
hsa-mir-3148, hsa-mir-3151, hsa-mir-3163, hsa-mir-3179-1, hsa-mir-3179-2, hsa-mir-3179-3, hsa-mir-3186, hsa-mir-3196, hsa-mir-32, hsa-mir-320a, hsa-mir-320b-1, hsa-mir-320b-2, hsa-mir-320c-1, hsa-mir-320c-2, hsa-mir-320d-1, hsa-mir-320d-2, hsa-mir-320e, hsa-mir-323a, hsa-mir-323b, hsa-mir-324, hsa-mir-325, hsa-mir-326, hsa-mir-328, hsa-mir-329-1, hsa-mir-329-2,
hsa-mir-330, hsa-mir-331, hsa-mir-335, hsa-mir-337, hsa-mir-338, hsa-mir-339, hsa-mir-33a, hsa-mir-33b, hsa-mir-340, hsa-mir-342, hsa-mir-345, hsa-mir-346, hsa-mir-34a, hsa-mir-34b, hsa-mir-34c, hsa-mir-361, hsa-mir-362, hsa-mir-363, hsa-mir-365a, hsa-mir-365b, hsa-mir-367, hsa-mir-369, hsa-mir-370, hsa-mir-371a, hsa-mir-372,
hsa-mir-373, hsa-mir-374a, hsa-mir-374b, hsa-mir-375, hsa-mir-376a-1, hsa-mir-376a-2, hsa-mir-376b, hsa-mir-376c, hsa-mir-377, hsa-mir-378a, hsa-mir-378b, hsa-mir-378c, hsa-mir-378d-1, hsa-mir-378d-2, hsa-mir-378e, hsa-mir-378f, hsa-mir-378g, hsa-mir-378h, hsa-mir-378i, hsa-mir-379, hsa-mir-381, hsa-mir-382, hsa-mir-383, hsa-mir-384, hsa-mir-3940,
hsa-mir-409, hsa-mir-410, hsa-mir-411, hsa-mir-421, hsa-mir-422a, hsa-mir-423, hsa-mir-424, hsa-mir-425, hsa-mir-4257, hsa-mir-429, hsa-mir-4306, hsa-mir-431, hsa-mir-432, hsa-mir-433, hsa-mir-448, hsa-mir-449a, hsa-mir-449b, hsa-mir-449c, hsa-mir-450a-1, hsa-mir-450a-2, hsa-mir-450b, hsa-mir-451a, hsa-mir-451b, hsa-mir-452, hsa-mir-454,
hsa-mir-455, hsa-mir-483, hsa-mir-484, hsa-mir-485, hsa-mir-486-1, hsa-mir-487a, hsa-mir-487b, hsa-mir-488, hsa-mir-489, hsa-mir-490, hsa-mir-491, hsa-mir-492, hsa-mir-493, hsa-mir-494, hsa-mir-495, hsa-mir-497, hsa-mir-498, hsa-mir-499a, hsa-mir-499b, hsa-mir-500a, hsa-mir-500b, hsa-mir-501, hsa-mir-502, hsa-mir-503, hsa-mir-504,
hsa-mir-505, hsa-mir-506, hsa-mir-507, hsa-mir-508, hsa-mir-509-1, hsa-mir-509-2, hsa-mir-509-3, hsa-mir-510, hsa-mir-512-1, hsa-mir-512-2, hsa-mir-513a-1, hsa-mir-513a-2, hsa-mir-513b, hsa-mir-513c, hsa-mir-514a-1, hsa-mir-514a-2, hsa-mir-514a-3, hsa-mir-515-1, hsa-mir-515-2, hsa-mir-516a-1, hsa-mir-516a-2, hsa-mir-516b-1, hsa-mir-516b-2, hsa-mir-517a, hsa-mir-517c,
hsa-mir-518a-1, hsa-mir-518a-2, hsa-mir-518b, hsa-mir-518c, hsa-mir-518e, hsa-mir-518f, hsa-mir-519a-1, hsa-mir-519a-2, hsa-mir-519b, hsa-mir-519c, hsa-mir-519d, hsa-mir-519e, hsa-mir-520a, hsa-mir-520b, hsa-mir-520c, hsa-mir-520d, hsa-mir-520e, hsa-mir-520f, hsa-mir-520g, hsa-mir-520h, hsa-mir-521-1, hsa-mir-521-2, hsa-mir-522, hsa-mir-523, hsa-mir-524,
hsa-mir-525, hsa-mir-526a-1, hsa-mir-526a-2, hsa-mir-526b, hsa-mir-527, hsa-mir-532, hsa-mir-539, hsa-mir-542, hsa-mir-544a, hsa-mir-544b, hsa-mir-548a-1, hsa-mir-548a-2, hsa-mir-548a-3, hsa-mir-548b, hsa-mir-548c, hsa-mir-548d-1, hsa-mir-548d-2, hsa-mir-550a-1, hsa-mir-550a-2, hsa-mir-550a-3, hsa-mir-550b-1, hsa-mir-550b-2, hsa-mir-551a, hsa-mir-552, hsa-mir-557,
hsa-mir-561, hsa-mir-564, hsa-mir-567, hsa-mir-569, hsa-mir-570, hsa-mir-571, hsa-mir-572, hsa-mir-574, hsa-mir-575, hsa-mir-577, hsa-mir-583, hsa-mir-584, hsa-mir-590, hsa-mir-591, hsa-mir-592, hsa-mir-593, hsa-mir-595, hsa-mir-596, hsa-mir-598, hsa-mir-599, hsa-mir-601, hsa-mir-602, hsa-mir-603, hsa-mir-605, hsa-mir-608,
hsa-mir-610, hsa-mir-612, hsa-mir-614, hsa-mir-615, hsa-mir-616, hsa-mir-617, hsa-mir-621, hsa-mir-622, hsa-mir-624, hsa-mir-625, hsa-mir-628, hsa-mir-629, hsa-mir-630, hsa-mir-632, hsa-mir-633, hsa-mir-636, hsa-mir-637, hsa-mir-638, hsa-mir-640, hsa-mir-642a, hsa-mir-642b, hsa-mir-646, hsa-mir-647, hsa-mir-648, hsa-mir-650,
hsa-mir-652, hsa-mir-655, hsa-mir-657, hsa-mir-658, hsa-mir-659, hsa-mir-660, hsa-mir-661, hsa-mir-663a, hsa-mir-663b, hsa-mir-664a, hsa-mir-668, hsa-mir-671, hsa-mir-675, hsa-mir-7-1, hsa-mir-7-2, hsa-mir-7-3, hsa-mir-708, hsa-mir-711, hsa-mir-718, hsa-mir-744, hsa-mir-758, hsa-mir-760, hsa-mir-765, hsa-mir-766, hsa-mir-767,
hsa-mir-873, hsa-mir-874, hsa-mir-885, hsa-mir-9-1, hsa-mir-9-2, hsa-mir-9-3, hsa-mir-922, hsa-mir-92a-1, hsa-mir-92a-2, hsa-mir-92b, hsa-mir-93, hsa-mir-933, hsa-mir-938, hsa-mir-941-1, hsa-mir-941-3, hsa-mir-941-4, hsa-mir-942, hsa-mir-944, hsa-mir-95, hsa-mir-96, hsa-mir-98, hsa-mir-99a, hsa-mir-99b

microRNA set: Heart Defects Congenital
